ankyrin binding (GO:0030506)
Rattus norvegicus, miEAA, GO Annotations indirect mature

microRNAs (1):
rno-miR-1-3p
